Organism: Homo sapiens
Source: TransmiR v3, ChIP-seq

Level 1: binding at a predicted promoter (19):
hsa-mir-10396a hsa-mir-10401 hsa-mir-12136 hsa-mir-3184 hsa-mir-3648-1 hsa-mir-3648-2 hsa-mir-3667 hsa-mir-4263 hsa-mir-4509-3 hsa-mir-4757 hsa-mir-4999 hsa-mir-564 hsa-mir-663a hsa-mir-6724-1 hsa-mir-6724-2 hsa-mir-6724-3 hsa-mir-6859-2 hsa-mir-8078 hsa-mir-8089

Level 2: binding at a promoter supported by high-throughput data (12):
- hsa-mir-5089
- hsa-mir-4782
- hsa-mir-4727
- hsa-mir-1322
- hsa-mir-6723
- hsa-mir-583
- hsa-mir-3146
- hsa-mir-1278
- hsa-mir-4485
- hsa-mir-6514
- hsa-mir-4786
- hsa-mir-423

Transcription factor: MECP2 (methyl-CpG binding protein 2)
